# Langerhans-cell histiocytosis

Organism: Homo sapiens
Source: Enrichr library Jensen DISEASES
Set type: genes associated with a disease
Resource: http://diseases.jensenlab.org/

Genes (10):
- OAT (ornithine aminotransferase)
- ARAF (A-Raf proto-oncogene, serine/threonine kinase)
- CD1A (CD1a molecule)
- CD1B (CD1b molecule)
- FSCN1 (fascin actin-bundling protein 1)
- CD1C (CD1c molecule)
- MAP2K1 (mitogen-activated protein kinase kinase 1)
- AVP (arginine vasopressin)
- CCNB3 (cyclin B3)
- BRAF (B-Raf proto-oncogene, serine/threonine kinase)
